ceramide transfer activity
Macaca mulatta, Gene Ontology annotations

Removes a ceramide from a membrane or a monolayer lipid particle, transports it through the aqueous phase while protected in a hydrophobic pocket, and brings it to an acceptor membrane or lipid particle.

Identifier: GO:0120017
Synonyms: ceramide carrier activity
Parent terms: is a sphingolipid transfer activity
Child terms with annotated genes: cerebroside transfer activity (2); ceramide 1-phosphate transfer activity (5)
Aspect: molecular function
Evidence codes: IBA biological aspect of ancestor; IEA electronic annotation

Genes annotated directly (1):
- CERT1 (ceramide transporter 1): enables, IEA

Genes annotated directly: enables, IBA (4):
PHETA2, PLEKHA3, PLEKHJ1, PLTP

Further genes annotated to more specific terms (4):
- CPTP (ceramide-1-phosphate transfer protein)
- GLTP (glycolipid transfer protein)
- MTTP (microsomal triglyceride transfer protein)
- PLEKHA8 (pleckstrin homology domain containing A8)
